absent atrioventricular node
Mus musculus, Mouse Genome Informatics, Mammalian Phenotype annotations of single-gene genotypes

absence of the small nodular mass of specialized muscle fibers located in the interatrial septum near the opening of the coronary sinus

Identifier: MP:0010532
Synonyms: absent A-V node; absent atrio-ventricular node; absent AV node
Parent terms: is a abnormal atrioventricular node morphology

Genes whose perturbation gives this phenotype (1):
- Nkx2-5 (NK2 homeobox 5): Nkx2-5<tm2Siz>/Nkx2-5<tm2Siz> PMID:15085192
